Organism: Homo sapiens
Source: Enrichr library DepMap CRISPR GeneDependency CellLines 2023
Set type: genes whose CRISPR knockout reduces the fitness of a cancer cell line
Resource: https://depmap.org/

Genes (335):
DYRK1A, TOMM70, CAMLG, NASP, MED7, IDH3A, CLUH, AQP7, LCE1B, NSMCE4A, YES1, SPOP, ABHD17A, FAM25A, ZNF273, UGP2, NXT1, PIK3R4, GOLGA6B, CNN2, SOCS3, ZFX, PALB2, PFAS, CTC1,
ZNF284, NSMCE2, GOLGA8R, ARHGAP11A, SLC25A5, MAP3K7, RAB10, TFAP4, TIPARP, STT3A, PMVK, NACA2, UFL1, EHMT2, TMEM11, FOXK1, PAPOLA, INTS14, CDIN1, IMMT, UBB, H2AC7, DDX1, POLR3D, ARHGDIA,
FOXD4L5, KIF2A, ZNF511, MTIF2, ZBTB7A, STX4, CFDP1, PTBP1, ALG6, MTHFD1, AIFM1, UNC45A, KRTAP9-9, H2BC3, FERMT2, PARN, PNKP, GOLT1B, MICOS13, TSLIG3B, KDM8, LEMD2, GLMN, GUCA2A, NIPBL,
POT1, KLF5, OST4, CDK5RAP3, PCM1, C1D, EPC1, XRCC2, MED25, GALP, KIFBP, CHTF18, CHP1, PBRM1, SLX4, DOCK5, WASF2, UBE3A, VPS16, BRD7, GON4L, CENPP, COXFA4, CEP44, CERS2,
CBX1, ALG5, EXOC2, UBIAD1, PSME3, KRTAP5-3, TPRKB, TEN1, ILK, ATIC, IGF1R, MTCH2, LEFTY1, MPDU1, CHTF8, TGFBR1, ELOF1, POC1A, ZZZ3, LRRC37A2, TRMT61A, KRTAP19-3, ZBTB7B, RER1, GJA3,
ATP5PO, UBE2T, UTP14A, C9orf78, PGM3, POM121, AMY2A, STXBP3, MATR3, KIF14, DPY30, KNTC1, UBE2V1, MSL1, ARF1, ARID2, TUBD1, MBTPS2, TRMT6, ARPC2, TDP2, TLN1, DCTN1, TRIP13, MIIP,
HMGN1, CAND1, MED16, PXN, ZER1, CIRSR, ACACA, RAB7A, HECTD1, NCKAP1, KRAS, KAT2A, BIRC6, DRAP1, RPIA, MAPKAP1, CTRB2, TIPRL, DHX35, IWS1, IMPDH2, DROSHA, ZNF468, UBA5, C18ORF21,
VPS39, NUP58, KCTD10, ESCO2, EIF5B, SUZ12, VEZT, CENPO, PTGES3, UBE2G1, PTDSS1, UFC1, USE1, TEDC1, GOLGA6D, RTTN, COG4, AKIRIN1, BCAR3, RFWD3, ADAT2, RELA, PSG6, HCN2, ORC3,
PRAMEF20, ZNHIT1, FKBPL, SLC7A5, TMEM41B, TUBB4B, TGIF1, LENG8, INTS13, CCDC144A, HK2, CEP85, GPI, MEAF6, IRS2, CIT, PIK3CA, EAF1, DLST, MRE11, RTRAF, TRNAU1AP, EGFR, H3-4, ZC3H3,
INTS15, DCPS, TAFAZZIN, SREBF1, RAB6A, ADAT3, CARM1, RANBP3, CHCHD3, DSCC1, ENO1, PTP4A1, NSMCE1, CAB39, SP1, GTF2I, JUNB, OR2M7, DIAPH1, SEPSECS, EXOC4, CCDC93, AGAP9, BRD2, CCP110,
FASN, CEP55, PRAMEF18, EXOC7, ITGAV, SLC30A9, DICER1, ERCC6L, PRCC, TAF1D, MICOS10, TMCO6, SINHCAF, ANKRD52, DOLPP1, OR1E2, DIDO1, HNRNPA3, COASY, ADH5, MYL11, SPATA31A7, DPH1, UBA6, SLX9,
VPS29, OR10C1, ATXN10, FURIN, NFIC, SPAG5, INTS10, ATPAF2, ELAVL1, RAB42, TUBE1, ICE2, CTDNEP1, KRTAP10-1, CELF1, ALG10B, GART, ATP5PF, KRTAP5-1, RANBP1, SLC39A10, SEPHS2, LGALS9, CWC25, YAP1,
BAP1, HNF1B, OR10A4, JMJD6, CYP4F11, HEXIM1, MCMBP, GOLGA6L6, PNISR, MED24, ITGB5, PRB2, KRTAP10-9, FLII, MXRA7, HEMK2, DLG5, ASF1B, YEATS2, PITRM1, CYFIP1, CRAMP1, CRTC3, NFYA, ARPP19,
SLC2A1, GET1, RFFL, TNPO1, PPP6C, MUS81, TSC22D2, BCL10, ANKRD49, ALG8

Gene set: SISO
